Starch and sucrose metabolism
Gallus gallus, miEAA, KEGG mature

microRNAs (2):
- gga-miR-302b-3p
- gga-miR-17-5p
